Organism: Homo sapiens
Source: Harmonizome dataset GO Biological Process Annotations
Set type: biological process
Association: gene-biological process associations from curated gene annotations
Measurement: association by literature curation

Genes (35):
DRD3, ADORA1, AVP, F2R, INPP5K, EMP2, AVPR2, EDNRB, F2RL1, STC1, NPR1, OXT, GJA1, CORIN, TACR1, SPX, GAS6, NPPB, ADRB1, AGTR2, AGTR1, UTS2R, PDGFB, COMT, AVPR1A,
UTS2, TAC1, DRD2, EDN1, PTPRO, GJA5, AGT, OR51E2, KNG1, ADIPOQ

Gene set: regulation of renal system process
Any process that modulates the frequency, rate or extent of a system process, a multicellular organismal process carried out by the renal system. (Gene Ontology, GO_0098801)
Link: http://amigo.geneontology.org/amigo/term/GO:0098801
